microRNA set: IK
Species: Homo sapiens
Database: miEAA, miRTarBase mature

microRNAs (3):
hsa-miR-92a-3p, hsa-miR-34a-5p, hsa-miR-92b-3p
